Organism: Escherichia coli K-12
Source: Gene Ontology annotations
Aspect: biological process
Evidence codes: IDA direct assay; IEA electronic annotation; IMP mutant phenotype

Genes annotated directly (1):
- glpK: acts upstream of or within, IMP PMID:8631672 | involved in, IDA PMID:5335908

Genes annotated directly: involved in, IEA (5):
dhaK, dhaL, glpX, ygcP, yggF

Further genes annotated to more specific terms (8):
- dcuD (putative transporter DcuD)
- dhaM (dihydroxyacetone kinase subunit M)
- gldA
- glpA (anaerobic glycerol-3-phosphate dehydrogenase subunit A)
- glpB (anaerobic glycerol-3-phosphate dehydrogenase subunit B)
- glpC (anaerobic glycerol-3-phosphate dehydrogenase subunit C)
- glpD
- hybA (hydrogenase 2)

GO term: glycerol metabolic process
The chemical reactions and pathways involving glycerol, 1,2,3-propanetriol, a sweet, hygroscopic, viscous liquid, widely distributed in nature as a constituent of many lipids.
Identifier: GO:0006071
Synonyms: glycerol metabolism
Parent terms: is a carbohydrate metabolic process; is a polyol metabolic process
Child terms with annotated genes: glycerol catabolic process (11)
